GO term: intracellular monoatomic cation homeostasis
Species: Rattus norvegicus
Database: Gene Ontology annotations
Description: A homeostatic process involved in the maintenance of a steady state level of monoatomic cations within a cell. Monatomic cations (also called simple cations) are cations consisting of exactly one atom.
Identifier: GO:0030003
Synonyms: cellular monoatomic cation homeostasis
Parent terms: is a intracellular monoatomic ion homeostasis; is a monoatomic cation homeostasis
Child terms with annotated genes: intracellular calcium ion homeostasis (227); intracellular copper ion homeostasis (17); intracellular iron ion homeostasis (88); intracellular zinc ion homeostasis (31); intracellular sodium ion homeostasis (30); intracellular magnesium ion homeostasis (6); intracellular potassium ion homeostasis (19); intracellular manganese ion homeostasis (5); regulation of intracellular pH (86)
Aspect: biological process
Further genes annotated only to more specific terms: 451
Evidence codes: IBA biological aspect of ancestor; IEA electronic annotation; ISO sequence orthology; ISS sequence or structural similarity

Genes annotated directly (9):
- Cnnm4 (cyclin and CBS domain divalent metal cation transport mediator 4): involved in, ISO
- Minpp1 (multiple inositol-polyphosphate phosphatase 1): acts upstream of, ISS; ISO
- Slc4a11 (solute carrier family 4 member 11): involved in, IEA; ISO
- Fxn (frataxin): involved in, IEA
- Mt4 (metallothionein 4): acts upstream of or within, ISO
- Cln3 (CLN3 lysosomal/endosomal transmembrane protein, battenin): involved in, IEA
- Cox11 (cytochrome c oxidase copper chaperone COX11): involved in, IEA; ISO
- Mt3 (metallothionein 3): acts upstream of or within, ISO
- Mt1a (metallothionein 1a): acts upstream of or within, ISO

Genes annotated directly: involved in, IBA (6):
Slc39a10 Slc39a8 Slc39a5 Slc39a4 Slc39a14 Slc39a6
